# hsa-miR-145-5p

Organism: Homo sapiens
Source: DIANA-TarBase v9

Genes raised by the microRNA, by qPCR (3):
- SNAI3 (snail family transcriptional repressor 3)
- KRT19 (keratin 19)
- CTNNB1 (catenin beta 1)

Targets supported by ELISA, HITS-CLIP (1):
MMP2

Targets supported by ELISA, Western Blot, qPCR (1):
- MMP9 (matrix metallopeptidase 9)

Targets supported by HITS-CLIP (629):
BRPF3, SDCBP, PTPN13, SMAD4, TNC, SLF2, SYNJ2BP, CHMP7, GPR158, KIAA0408, CAMKK2, DKK3, SPTBN1, SYN3, SHTN1, FOXJ3, MBTD1, KIF1B, ASAP1, SNX15, SUV39H2, ATP11B, MYH11, RPRD2, USP47,
LPGAT1, TAB3, UBA6, ITPR1, ENSG00000285982, WDR36, RBPMS2, GOLGA4, MACF1, PCSK2, FMNL2, SRGAP1, DTD2, ATG14, LPP, PLXNA4, LETMD1, AAK1, ENSG00000268643, FILIP1, LCAT, SLC24A4, PTPRM, ZFP1, ACAP3,
PRKRA, CARMIL1, GABRA1, PIGU, ATM, SCN1A, GPR85, FEZ2, MTF2, STMN2, INO80, SLC25A25, ZNF318, CD36, ARPP21, ANK3, TOM1L2, SGMS2, SCFD2, TOLLIP, TMEM245, NEFM, KIF21A, CFL2, KANK1,
PLEKHG4, ZDHHC17, NEO1, GPM6A, RB1CC1, KPNA6, PSPH, COL12A1, ARID4B, GRB10, ZEB2, SGCZ, PTPRZ1, GIGYF2, CDYL, AASDHPPT, DISP2, ABCA2, CDC73, SCG2, CRNKL1, STXBP3, SMARCA5, SLC17A7, SEPTIN6,
SAMD12, MARCHF5, SMC3, SLC9A1, ROCK1, EML4, TRERF1, KPNA4, TXLNA, SCN2A, KCNA4, ZNF770, DCAF1, TAOK1, TBCC, ENSG00000256500, RABL3, CACNA2D1, ZBTB10, FEM1B, BMPR2, RBBP6, WDR17, SYN1, NRARP,
BMS1, PCSK1, TMF1, FGR, SPIRE1, CSNK1G1, TMEM132B, RBM26, RRAGB, BICD1, STK3, MAP3K1, MAN2A1, LCP1, AGTPBP1, WDR26, FGD4, VPS13D, ZFAND5, DUSP4, DDX24, MET, EIF4G3, RASAL2, SPEN,
MAGI3, TBCE, BCL6, SLC12A2, ANGPT1, NBAS, PRKCA, RETREG1, ZBTB18, AGT, BICC1, TRIM9, TMX2-CTNND1, BTBD8, SYT16, ENSG00000288000, SMAP1, BRINP1, TRIOBP, HIPK3, RBM20, HDHD2, DNAH2, GTF2F2, FAM222B,
NME5, ADAT3, NUDT4, MCF2L, KLHL22, ADGRB3, PIK3CB, KALRN, CDK5RAP2, NADK2, SHROOM3, RPF1, GIMAP7, DECR1, PKN2, TUG1, BLTP1, DENND4C, SLC32A1, MLLT10, PTPRN, ARHGDIB, MYH10, CNOT6L, ANKFY1,
MBD5, POSTN, DOCK2, PHIP, HIVEP1, OSBPL3, KCNJ8, ZFYVE16, GABBR1, TRRAP, SPON1, AQR, AFF4, CHST14, MBIP, NOSTRIN, ABHD15, PARD3, RNF145, ZFX, N4BP2, COG3, DIP2B, RAD50, PTEN,
PPP1R9A, DOCK1, CCN2, FAM76B, MORC3, MINPP1, DPY19L4, MYO9A, TAF8, NDST1, ARHGAP5, VWF, SLITRK2, EIF4EBP2, SMARCA2, TNRC6C, AMOTL1, SPPL3, RALYL, E2F8, VPS13A, HERC3, MYO5A, PPWD1, NPTXR,
SUZ12, ARL2-SNX15, PCM1, SCAF8, GON4L, GAD1, SLC25A14, ZMYM2, CSMD3, DLGAP1, CGRRF1, ACTR10, AUTS2, PDZD4, PRKCZ, NFAT5, AGO4, ICA1L, ZC3H11B, HERC1, VPS36, SMAD5, SLIT2, PCMTD1, STRN,
L3MBTL2, ARL3, SCYL2, MBNL2, PECAM1, ATP2B4, MOG, RUFY1, THAP2, ALCAM, EFNA3, MYO19, CIT, AHCYL2, DNM1, EFNA1, TSC1, PARP8, ACTL6B, ZNF331, DYRK1B, ANKRD52, CDH5, POU2F1, RPS6KA5,
CREB3L1, SRC, TRAPPC10, CHD2, INIP, NFIC, ZBTB43, POLR3H, PINX1, IVNS1ABP, GOPC, L3MBTL1, ELOVL6, NLRC4, LRP1, ANKS1B, SLC25A30, ASAP2, COL5A2, FN1, ARHGAP21, PDE1A, UTRN, DYNC1H1, NUP155,
FAM89A, EPC1, DNAJA2, UGCG, LIX1L, SP4, NCAN, SLC25A32, GPATCH1, ENSG00000284946, RYR2, SIK2, ENSG00000250349, IMPA1, MYO10, GOLM2, HECW1, SUSD6, UNC5A, MMUT, PRAG1, CGNL1, SLC25A24, SLC2A4, SLAIN2,
KATNAL1, PHACTR2, VWA8, POLE2, SMPDL3A, WASHC4, ZBED6, DSCAM, ANK2, LRRC7, PTPRG, PREPL, CBY1, TAOK3, USP24, FLOT1, WDR35, ARSK, AEBP1, NPAT, ADAM10, TRMT5, SCN3A, PSD3, BAG5,
DROSHA, ZNF644, NMNAT2, CBLB, FUT9, CUL5, RUNDC3B, CEP350, HMGA2, MECOM, TENM2, FYN, ITGA9, KLF7, FMN2, MYBL1, KBTBD7, ROCK2, SESN3, ENSG00000289720, VPS53, KMT2D, CYFIP2, UBQLN2, ATP6V0A1,
VPS33B, DPYSL2, SPOPL, TMEM242, ENSG00000285779, GRM3, AFTPH, PHF3, ETFBKMT, KIAA1958, LACTB, DST, SLC24A3, PWWP2A, PANK1, SCN2B, ZC3H11A, PAQR3, KIFAP3, QSER1, REV1, DUSP19, TBC1D14, SLC6A17, MED26,
KIAA0825, COMMD8, CNST, CMIP, ZRANB1, CHD8, CCDC184, ENSG00000256646, TBC1D23, LMBR1L, FGFR3, MAGEE1, CASQ2, CAPN15, TIAL1, NAA35, FBXL17, NLGN4Y, LRP1B, NALCN, KIF16B, BGN, KLHL5, CHD1, MIGA1,
TTC21B, PLXND1, FRYL, AKAP12, SGTA, OXCT1, FN3K, MPDZ, ATP5MF-PTCD1, ERBB4, ENSG00000255330, PTN, PROS1, ZBED11, FOXN3, LRRC4B, ATP8A2, USP46, CISD2, ITGA6, PTCHD1, CEP290, NKRF, EXOC2, RIF1,
ATXN7, ABRAXAS2, GRIK1, DNMT3B, DOCK4, CEP95, B4GAT1, VPS11, ABR, SEC14L2, CASK, LEMD3, RUNX1T1, ATP2B2, KIF11, DIAPH2, HLA-DRB5, FBN1, FAT3, SEMA3F, GJA1, PEX5L, PLEKHA6, NECTIN1, TBR1,
DPP6, MPZL1, EXOC1, CTNNAL1, RBBP5, COG5, ENHO, CASP2, MYO18A, GALNT15, AKR1B1, PLXNB1, DPYSL5, SYT1, CACNA1G, NMT2, ABCG1, CACNB1, RUFY3, SENP5, YAP1, SCLT1, TUBB4A, DNAJC13, HECTD3,
BTG2, STK4, NLN, ATL2, CLSTN3, FHOD3, ITSN1, ENSG00000285283, SMURF1, CPEB2, HTT, RELCH, GPNMB, TP53BP1, IL33R, NDFIP1, PFKFB3, SLC9A9, ENSG00000276418, GOLGB1, TBCEL, CHD9, TLE4, LPIN2, FHIP1A,
ZNF106, CCPG1, MB21D2, ZNF516, ITGAV, CYBRD1, ARID2, GRIN2A, STX12, MSL1, TMTC3, CREBBP, CD14, HSD17B11, NEK11, VEZF1, ARMCX5, KATNA1, TMEM185A, NPHP4, MFGE8, DENND1B, DDAH1, JAM2, STAM,
BET1, LMO7, DCP2, ZNRF3, ENSG00000283782, GSPT2, RIMS1, RIMS2, TFDP2, EFR3A, MXI1, ITPR3, MLLT11, TSPAN7, TRAPPC9, MAN1A1, PANK3, SOX9, ABHD8, OSBPL1A, CLIP2, SH3KBP1, ITPRID2, ZCCHC14, ENPP2,
ORC2, DUSP6, CALCOCO1, SMARCA1, TMEM33, SEMA6A, CDC37L1, CALD1, ADD3, VPS35, RNF182, SLITRK5, DHX8, DCUN1D1, TYRO3, PCDH19, MASTL, ADGRB1, RPS6KA2, YOD1, PURA, ZNF606, RALGAPB, MFSD6, ATOSB,
MDFIC, CWC15, ARHGDIG, ITCH

Targets supported by HITS-CLIP, Immunohistochemistry, Luciferase Reporter Assay, Western Blot, qPCR, sRNA-Seq (1):
IGF1R

Targets supported by HITS-CLIP, Luciferase Reporter Assay, Microarrays, RNA-Seq, Western Blot, qPCR (1):
- FSCN1 (fascin actin-bundling protein 1)

Targets supported by HITS-CLIP, Luciferase Reporter Assay, Microarrays, RNA-Seq, sRNA-Seq (1):
- PPP3CA (protein phosphatase 3 catalytic subunit alpha)

Targets supported by HITS-CLIP, Luciferase Reporter Assay, RNA-Seq, Western Blot, qPCR (1):
ADAM17

Targets supported by HITS-CLIP, Luciferase Reporter Assay, Western Blot, qPCR (1):
- FLI1 (Fli-1 proto-oncogene, ETS transcription factor)

Targets supported by HITS-CLIP, Luciferase Reporter Assay, qPCR (1):
IRS1

Targets supported by HITS-CLIP, Luciferase Reporter Assay, sRNA-Seq (2):
- CLINT1 (clathrin interactor 1)
- CTNND1 (catenin delta 1)

Targets supported by HITS-CLIP, Microarrays (1):
MBOAT1

Targets supported by HITS-CLIP, Microarrays, RNA-Seq (4):
ARHGAP32 BIRC2 PALS1 PPIP5K2

Targets supported by HITS-CLIP, Microarrays, RNA-Seq, sRNA-Seq (3):
GABARAPL2 PTP4A2 STAT1

Targets supported by HITS-CLIP, Microarrays, sRNA-Seq (3):
APH1A, F11R, PCBD1

Targets supported by HITS-CLIP, PAR-CLIP (15):
ASH1L DYRK1A EEA1 ELF4 FAM216A FZR1 KLHL15 MADD MYCBP2 PBX3 PCDH9 PLA1A RREB1 WASF1 ZBTB4

Targets supported by HITS-CLIP, PAR-CLIP, RNA-Seq, sRNA-Seq (2):
ARPC5, ARF6

Targets supported by HITS-CLIP, PAR-CLIP, sRNA-Seq (13):
ACTB, CEP55, DDX6, HDLBP, HSP90B1, ILRUN, KDELR1, LARP4B, LTAP1, MCL1, PTBP3, RBM25, SERBP1

Targets supported by HITS-CLIP, RNA-Seq (25):
- ANPEP (alanyl aminopeptidase, membrane)
- CDK6 (cyclin dependent kinase 6)
- EPS15 (epidermal growth factor receptor pathway substrate 15)
- FNDC3B (fibronectin type III domain containing 3B)
- HIPK2 (homeodomain interacting protein kinase 2)
- IPMK (inositol polyphosphate multikinase)
- ITGB8 (integrin subunit beta 8)
- KCNK1 (potassium two pore domain channel subfamily K member 1)
- LHFPL2 (LHFPL tetraspan subfamily member 2)
- MTX3 (metaxin 3)
- NDFIP2 (Nedd4 family interacting protein 2)
- P4HA1 (prolyl 4-hydroxylase subunit alpha 1)
- PAFAH1B2 (platelet activating factor acetylhydrolase 1b catalytic subunit 2)
- PEAK1 (pseudopodium enriched atypical kinase 1)
- PGM2L1 (phosphoglucomutase 2 like 1)
- PMAIP1 (phorbol-12-myristate-13-acetate-induced protein 1)
- RAPGEF2 (Rap guanine nucleotide exchange factor 2)
- REV3L (REV3 like, DNA directed polymerase zeta catalytic subunit)
- RO60 (Ro60, Y RNA binding protein)
- SLC2A3 (solute carrier family 2 member 3)
- SORL1 (sortilin related receptor 1)
- TGFBR2 (transforming growth factor beta receptor 2)
- TTN (titin)
- UHMK1 (U2AF homology motif kinase 1)
- ZDHHC2 (zDHHC palmitoyltransferase 2)

Targets supported by HITS-CLIP, RNA-Seq, qPCR (1):
SERPINE1

Targets supported by HITS-CLIP, RNA-Seq, sRNA-Seq (4):
IREB2 PTPRK GPD2 PPP6C

Targets supported by HITS-CLIP, qCLASH, sRNA-Seq (2):
- RPL39 (ribosomal protein L39)
- SEC11A (SEC11 homolog A, signal peptidase complex subunit)

Targets supported by HITS-CLIP, qPCR (1):
EGFR

Targets supported by HITS-CLIP, sRNA-Seq (261):
ABCF2, ACAA2, ACTN1, ACTN4, ACTR3, ADIPOR1, ADK, AFG3L2, AIFM1, AKR7A2, ALG13, ANKRD11, ANXA5, AP2M1, AP3S1, APPBP2, ARF1, ARID1A, ASPH, ATP2B1, ATP5F1A, ATP6V0B, ATP6V1C1, ATXN7L3B, BAX,
BECN1, BLOC1S1, BPTF, BRD4, BTBD1, BYSL, CCDC22, CDCA4, CERS2, CITED2, CIZ1, CKAP5, CLIC4, CLPTM1, CLTC, CMSS1, CNOT1, CNPY2, COPA, COPS8, CPSF2, CPSF4, CPSF6, CRIP2, CRTAP,
CS, CSDE1, CSNK1E, CTSL, DCAF13, DDB1, DERL1, DHCR7, DHX15, DHX9, DIDO1, DNAJA1, DNAJC1, DPAGT1, ECT2, EIF3A, EIF4B, EIF4G2, EMB, EMC7, ENAH, ENO1, ERBB3, ERF, ETF1,
FAF2, FAM120A, FBXW2, FLNB, FUBP1, FUT8, GANAB, GATAD2A, GFM1, GHITM, GLO1, GNB1, GNL3, GOLGA5, GORASP2, GRINA, GSK3A, HAT1, HECTD1, HELLS, HEXIM1, HIF1A, HMCES, HMGCS1, HNRNPAB,
HNRNPDL, HSP90AA1, HSPA4, HUWE1, IARS1, IARS2, IGFBP4, IGSF3, INPPL1, IPO7, ISOC1, JTB, KARS1, KCTD3, KEAP1, KLC1, KTN1, LCMT1, LMNA, LMNB2, LSM3, MACROH2A1, MAEA, MAP1LC3B, MAP4K4,
MAPK9, MATR3, MED13, MED13L, MFN2, MLF2, MRPL40, MRPS27, MSH2, MTMR4, MYH9, MYO6, NACA, NBN, NR4A1, NRDC, NUCB1, NUCKS1, NUDT5, ODF2, ORMDL1, OS9, P4HB, PAF1, PDCD4,
PEA15, PERP, PGAM1, PGD, PIEZO1, PKN1, PMPCA, POP7, PPM1D, PPM1G, PPP4R2, PPP4R3A, PRDX2, PRKDC, PRPF40A, PRRC2C, PSMA2, PSMC3, PSMC5, PSMD12, RAB7A, RAB8A, RAD23A, RAD23B, RAN,
RBM12, RCN1, RETREG2, RHOBTB3, RNF20, RPA1, RPL26, RPS6KB1, RRAGA, RRBP1, SBDS, SCARB2, SCFD1, SCYL1, SDHB, SEC23B, SEC31A, SEL1L, SEMA4C, SEPTIN7, SEZ6L2, SF3B2, SF3B3, SF3B4, SFXN1,
SH3GLB2, SKP1, SLC2A1, SLC7A2, SMARCD1, SMC1A, SNX17, SPAG9, SPPL2A, SPTAN1, SRPK2, SRSF9, SSB, SSRP1, STAU1, STC1, STK24, STMN1, SYNCRIP, TGOLN2, THAP4, THRAP3, TM9SF3, TMEM243, TNRC18,
TOP2A, TOP2B, TPM4, TPT1, TRAFD1, TRAPPC4, TRPC4AP, TSEN15, TSPYL1, TTC3, TUBB4B, TUBD1, TUFM, UBALD1, UBE2I, UBE2K, UBE2L3, UBL5, UBR7, UCHL3, USP11, USP22, USP5, VANGL1, VDAC3,
VTA1, WDR1, WIPI2, WWC1, WWOX, XPO1, YME1L1, YWHAH, YWHAQ, ZNF638, ZNF706

Targets supported by Luciferase Reporter Assay (11):
- NANOG (Nanog homeobox)
- SP1 (Sp1 transcription factor)
- POU5F1 (POU class 5 homeobox 1)
- ANGPT2 (angiopoietin 2)
- CFTR (CF transmembrane conductance regulator)
- KLF5 (KLF transcription factor 5)
- TNFSF13 (TNF superfamily member 13)
- CD44 (CD44 molecule (IN blood group))
- NEDD9 (neural precursor cell expressed, developmentally down-regulated 9)
- ROBO2 (roundabout guidance receptor 2)
- MUC1 (mucin 1, cell surface associated)

Targets supported by Luciferase Reporter Assay, Other, Western Blot, qPCR (1):
RTKN

Targets supported by Luciferase Reporter Assay, PAR-CLIP, Western Blot, sRNA-Seq (1):
- MDM2 (MDM2 proto-oncogene)

Targets supported by Luciferase Reporter Assay, RNA-Seq (1):
- CBFB (core-binding factor subunit beta)

Targets supported by Luciferase Reporter Assay, Western Blot (2):
- MYC (MYC proto-oncogene, bHLH transcription factor)
- ABCG2 (ATP binding cassette subfamily G member 2 (JR blood group))

Targets supported by Luciferase Reporter Assay, Western Blot, qPCR (4):
- HK2 (hexokinase 2)
- PAK1 (p21 (RAC1) activated kinase 1)
- SOX2 (SRY-box transcription factor 2)
- KLF4 (KLF transcription factor 4)

Targets supported by Microarrays (35):
KREMEN1, PARG, ALDH3A1, NDRG2, TSPAN6, PIGF, MPZL2, SCGB2B2, LYPLA2, OR51E1, JADE1, PPIL4, CEP19, MTMR14, CASP6, ZNF23, DENND10, DTD1, IMP3, MAP2K6, CCDC28A, HINT3, RWDD3, IFNGR2, C11orf65,
MIXL1, EOGT, ZNF721, ALPG, TPM3, CASP7, MMP14, HLTF, GRPR, AKR1B10

Targets supported by Microarrays, PAR-CLIP, RNA-Seq (1):
- CCDC43 (coiled-coil domain containing 43)

Targets supported by Microarrays, RNA-Seq (26):
NIPSNAP1, C5orf15, SPAST, YES1, MRPS18B, GMFB, AP1G1, SPTLC1, TMEM9B, ERLIN1, ELK4, PODXL, FAM3C, SERINC5, UNG, ABRACL, COA4, NCEH1, ABHD17C, ACBD5, MEST, ARL6IP5, GCLM, ADPGK, COXFA4,
TXNDC12

Targets supported by Microarrays, RNA-Seq, Western Blot, qPCR (1):
SWAP70

Targets supported by Microarrays, Western Blot (1):
MMP1

Targets supported by PAR-CLIP (92):
YAE1, PSTPIP2, PCNX1, PCOLCE, CCNT2, ZW10, POU2AF1, SMG1, ALOX5AP, TET3, ZNF304, TMEM132C, H2AC14, SERTAD2, FGF2, TNFAIP3, ZNF654, TNF, RFX7, MFN1, MRC2, NRXN3, UCK2, VGLL4, INA,
INSYN1, LONRF1, H2BC4, CTR9, ACVR2B, PIGA, IGF2BP1, TLR10, HERC4, POLR1A, FBN2, CREB3L2, TOGARAM1, STARD4, PUM1, ARHGEF16, PTCH1, INPP5A, SPATS2, OCA2, GSK3B, NOP9, TANGO2, DUSP2, ZFP36,
TTLL4, SHOC2, TBC1D10B, SETD2, BRWD1, TRAF3, FRAT2, TMEM192, ARHGEF7, EPHA4, RPP40, TONSL, SLMAP, EIF2AK2, PRKX, SLC35F2, ICAM5, LIN7C, IER5L, LPXN, SLC25A33, DLAT, DCUN1D2, NOMO1, MIER3,
LNPEP, DENND2C, KDM5B, OR8S1, CLSPN, PALLD, MECP2, CEP63, ZNF703, CCDC106, HAPSTR1, PIWIL1, ATXN7-1, TECPR1, DMXL1, KIAA0232, CHM

Targets supported by PAR-CLIP, RNA-Seq (2):
NR1D2, ZNF451

Targets supported by PAR-CLIP, RNA-Seq, sRNA-Seq (1):
NUFIP2

Targets supported by PAR-CLIP, Western Blot, sRNA-Seq (1):
CCND1

Targets supported by PAR-CLIP, sRNA-Seq (38):
AGPAT3, RPL11, POLE3, PAPOLA, SRSF1, STIP1, SERINC1, ERGIC3, ADGRG6, ZNF146, SEC23A, CPSF7, DDR1, DYNLL2, STMP1, ASF1B, PSME1, NPTN, MT-ND5, HNRNPL, HNRNPF, ATXN2L, RPN1, ZNF207, CCT8,
CCT5, PUM2, ACSL3, LDHA, RAP1A, RABEP1, GID8, PFN1, FLII, NDUFB6, SRRM2, SRSF3, TFRC

Targets supported by RNA-Seq (112):
SUCO, RC3H2, ECE1, PUDP, GCSH, EFNA5, KCNJ12, ETNK1, CRYBG1, TLL1, TMOD3, POGLUT3, ANKRD13C, PLSCR4, PSAT1, WWP1, ARL5B, AP2B1, GPRC5A, RAB11FIP1, CCNC, THBS1, SEMA3A, TMTC1, H4C11,
PTK2, GPR180, SLC16A7, ACSL4, ZBTB33, NET1, TNPO1, DSG2, MAP3K2, NEMP1, IFI44L, UAP1, PTGR3, SP3, CARNMT1, FAM135A, ABCE1, SPTLC2, IFRD1, ATF6, BRWD3, GXYLT1, LIMK1, ATP11C, MGLL,
MTR, HAS2, TXNDC9, NT5E, RRAS2, ATP1B1, EIF2AK1, LGR5, MRS2, KCTD16, TRIM44, GCNT2, TRIM2, BDP1, NIN, RIMBP3, RAB14, DENND5B, PTPRJ, SELENOI, VASN, NRAS, MTDH, CAMSAP2, SLC4A7,
MOCS2, BLOC1S6, ANKRD28, FZD6, PPP2R1B, ADAM19, NUDT3, CCDC25, ZBTB20, REEP5, PLOD2, FBXO28, EIF5, AK4, PRKD3, PWWP4, VMA21, SLCO1B3-SLCO1B7, TMEM65, CRIM1, EPHA5, FUCA2, CDKAL1, SLC26A2, NRP1,
NUAK1, G3BP1, DESI2, GOLM1, CLCN3, ETS1, LDLRAD3, SPRED1, FKTN, EMP1, SERPINE2, SERPINB5

Targets supported by Western Blot (3):
MAPK14 EIF4E CDK4

Targets supported by qCLASH (4):
ARNT NOLC1 SELENOS TTL

Targets supported by qPCR (22):
MAP1B, BMP1, BMP2, TSPAN13, SNAI2, KRT7, CAMK2N1, NOTCH1, ITGA5, FGFBP1, ILK, FOXC2, SNAI1, AHNAK, COL1A2, FZD7, TGFB2, WNT5B, TFPI2, IL1RN, STEAP1, SOX10
